Organism: Caenorhabditis elegans
Source: Alliance of Genome Resources curated wild-type expression

Genes expressed here (3):
- egl-18 (Putative transcription factor egl-18): (Nematoda Life Stage, in situ reporter) PMID:11532911
- elt-6 (Transcription factor elt-6): (Nematoda Life Stage, in situ reporter) PMID:11532911
- ten-1 (EGF-like domain-containing protein;Teneurin-1;Tox-GHH domain-containing protein): (Nematoda Life Stage, in situ reporter) PMID:15936327

Structure: ABplaapappp
embryonic cell
Identifier: WBbt:0006387
Parent terms: is a embryonic cell
